Organism: Homo sapiens
Source: Harmonizome dataset DGIdb Drug Targets 2026
Set type: drug
Association: protein-drug associations by data aggregation and curation
Measurement: association by data aggregation

Genes (44):
ANXA5, YWHAG, S100A4, FAS, CYP1A1, APP, TYMS, GSTP1, ABCC1, ERG, TSG101, RPSA, CDK2, TOP2A, ABCB1, FLT3, HSP90AB1, PAX8, KMT2A, WRN, RXRA, BRCA1, BLM, THRB, RORC,
HSP90AA1, POLH, RECQL, APEX1, POLB, MAPK1, FEN1, USP1, POLI, ESR1, POLK, ATAD5, BAZ2B, IDH1, MAPT, TP53, VDR, EHMT2, AR

Set: DAUNORUBICIN HYDROCHLORIDE
Link: https://dgidb.org/results?searchType=drug&searchTerms=DAUNORUBICIN HYDROCHLORIDE
